MP:0002699 abnormal vitreous body morphology
Mus musculus, Enrichr library MGI Mammalian Phenotype 2017

Set type: genes associated with a phenotype

Genes (20):
Coq6, Large1, Nectin1, Prps1, Ndp, Nectin3, Bmp4, Gas1, Slc7a11, Mitf, Lama1, Ap4e1, Aldh1a3, Vsx2, Col18a1, Itga6, Nos2, Pax6, Cbs, Satb1
